Transcription factor: SNAPC4 (small nuclear RNA activating complex polypeptide 4)
Species: Homo sapiens
Database: ChEA3, GTEx co-expression library
Content: the 300 genes whose expression follows the factor's most closely across GTEx samples

Co-expressed genes (300):
ATXN2L, WDR97, SUPT5H, SUGP2, POMT1, SCNN1D, INTS1, SYMPK, CHTF18, CEP164, WDR90, CEP43, DHX30, SRRT, IQCC, LRRC56, CCDC154, GGA1, PPP6R2, PRRC2A, BRD8, TRIM66, SYCE1, KASH5, DOT1L,
SMG7, SCAND3, ABCA17P, SPPL2B, ANAPC2, SLX4, CATSPER2, STK11IP, CIC, TEKTIP1, ZNF821, TDRD6, FBRS, CPSF1, EDC4, RETREG2, CCDC180, MBD1, PRR22, PHKG2, IFT122, DBF4B, PIAS4, TLCD3B, STAG3,
TSNAXIP1, PRR19, NR6A1, NCAPH2, SBF1, CMTR1, CRAMP1, CCDC157, CSNK1G2, C16orf86, TTC21A, STKLD1, CCAR2, CLEC16A, ANKMY1, BRME1, SYCE2, QRICH2, SYNGR4, LRCH4, DRC5, SPATA33, DDX25, GPR137, PCP2,
CCDC183, FBF1, MAJIN, ZCWPW1, TRIM17, FZR1, CFAP99, MOV10L1, USP42, DMRTC2, ZNF473, MAPKBP1, THOP1, EZHIP, ADAD2, ELOF1, CATSPERG, CFAP298, KLHDC9, FER1L5, TCAM1P, KDM1A, ZNF646, KCTD19, CCHCR1,
COX6B2, CABLES2, C1orf159, STK36, SYCP2, ZNF541, GRK4, STK31, CEP131, FAR2P1, DNAH14, DNHD1, SRRM2-AS1, DPY19L2P2, ZFHX2, FBXO15, PCSK4, RAE1, MEIOB, EP400P1, DALRD3, HIC2, LRRC27, EXD1, FKBP6,
SPATA7, RNF17, TPTE2, MARCHF11, GTF2F1, FAM229A, CLBA1, TDRD5, TRIM28, RFX1, ZNF385C, TMEM191A, MC1R, PKMYT1, TMEM191C, BSN-DT, AURKC, NPAP1, MEPCE, TEX14, TSC2, WDR5, NUP188, TERB1, CCDC150,
HORMAD2, CCDC172, TESMIN, DMRTB1, POLR1HASP, TDRD12, ZNF546, SSX2IP, ZNF839, LINC00661, ASZ1, GDPD4, SMC1B, LRWD1, ANKRD19P, MOK, VRK3, FAM153CP, CCDC188, MFSD6L, LRRC73, YBX2, STPG3, C5orf47, BAP1,
STPG1, AGBL2, SF3B2, TSGA10, RFPL3S, IQCN, SPATA20, DDX4, PILRB, DBIL5P, PDXK, TBL2, PTDSS2, ZMYND10, RBMXL2, ARHGEF11, NAA80, MRGBP, PABPN1, DNAAF8, LRRC36, NOS2P3, GDF9, DPEP3, DNAL4,
LINC02125, IFT172, IZUMO4, AKAP8L, SYCP3, PPP6R1, LINC01606, MEIOSIN, C9orf43, KIF24, WBP2NL, C2orf42, LINC01206, WDR62, DNAH8, LEF1-AS1, LINC00930, C1orf167, ATP8B3, TSPYL6, CCDC74B, HEATR4, TDRG1, LINC02076, PHF7,
HDGFL2, EGLN2, DRICH1, CCDC87, FAM193A, POLRMT, SYCE3, REEP6, C16orf96, MEIOC, SYCP1, FOXN4, BAG6, NPIPB6, DUSP15, WDR87, C16orf90, PCYT2, PFN4, CEP72, EID3, HSF2BP, DSCR8, ALKBH7, ZPBP2,
FAM53A, ANHX, LMLN, KRABD1, PRR23A, DDX39A, WDR24, LINC00567, SHCBP1L, SPATA31D1, NUTM1, PARP6, RAD17, PASK, NUP210L, DCAF4L2, ODF2, PLEKHG4, MED26, EFCAB6, SPATA8, MARCHF10, FMR1NB, CATSPERE, MDC1,
SPATA22, LIN28B, SURF2, UBE2J2, PRC1-AS1, TEX101, COX8C, CCDC136, LINC01015, PWRN1, C16orf95, RUVBL2, ZFAND4, EWSR1, SPAG5, CFAP57, FNDC11, NUP214, LINC01838, TEX30, TTLL13, SPINK2, RIBC2, DRC2, MAP3K14-AS1
